# branched-chain alpha-ketoacid dehydrogenase complex

Organism: Macaca mulatta
Source: Gene Ontology annotations
Aspect: cellular component
Evidence codes: IBA biological aspect of ancestor; IEA electronic annotation

A multi-enzyme complex that catalyzes the oxidative decarboxylation of branched-chain alpha-ketoacids derived from L-leucine, L-isoleucine, and L-valine to branched-chain acyl-CoAs. The complex comprises multiple copies of three enzymes referred to as E1, E2 and E3: branched-chain alpha-ketoacid dehydrogenase (E1, a heterotetramer of two alpha and two beta subunits), dihydrolipoyl transacylase (E2), and dihydrolipoamide dehydrogenase (E3). Additional proteins may also be present.

Genes annotated directly (5):
- DLD (dihydrolipoamide dehydrogenase): part of, IEA
- BCKDHA (branched chain keto acid dehydrogenase E1 subunit alpha): part of, IBA
- BCKDHB (branched chain keto acid dehydrogenase E1 subunit beta): part of, IBA; IEA
- DBT (dihydrolipoamide branched chain transacylase E2): part of, IBA; IEA
- LOC704978: part of, IBA

Identifier: GO:0160157
Synonyms: BCKD complex; BKDH complex
Parent terms: is a alpha-ketoacid dehydrogenase complex; is a transferase complex
